Set: MITF
Organism: Homo sapiens
Source: Harmonizome dataset ChEA Transcription Factor Targets (part 2 of 2)
Set type: transcription factor
Association: target gene-transcription factor associations from low-throughput or high-throughput transcription factor functional studies
Measurement: association by data aggregation
microphthalmia-associated transcription factor. This gene encodes a transcription factor that contains both basic helix-loop-helix and leucine zipper structural features. It regulates the differentiation and development of melanocytes retinal pigment epithelium and is also responsible for pigment cell-specific transcription of the melanogenesis enzyme genes. Heterozygous mutations in the this gene cause auditory-pigmentary syndromes, such as Waardenburg syndrome type 2 and Tietz syndrome. Alternatively spliced transcript variants encoding different isoforms have been identified. [provided by RefSeq, Jul 2008] (NCBI Entrez Gene Database, 4286)
Link: http://www.ncbi.nlm.nih.gov/gene/4286

Genes, continued:
TMEM38B PHACTR4 MRPL40 SACK1C ZC2HC1C CPT1A HACL2 ADCK1 MBNL2 TBCC HYDIN CUTA CRACDL ATP6V1G1 ATL2 L3MBTL2 LINC03147 WDR70 VXN TENM4 KCNN3 LOX RSPH3 GJC1 MBNL1
TIPARP EFEMP2 GPRIN3 PRR34 ENOX1 GPRC5A GPX6 INTS1 GHRH ADCY2 KIFC3 MED10 LIMS1 ANXA13 HORMAD2 HCG4 PTPRK SMC3 GNAZ PMM1 MLLT10 B3GALT4 SLC35G2 ENOPH1 RAB21
DGAT2 OSBPL8 STX3 BMS1 PTGFRN TFB1M NOTUM PDXK C8orf48 ADAM30 ZNHIT3 NNT PSPC1 GBP2 RSRP1 ZFTRAF1 TUBBP5 PLD3 TRAF3IP3 ETFA TEX10 LTBP3 FBXL2 ADAMTSL5 CFAP90
SHISAL2A SREK1 CDH17 LEP ABCB9 MRPL48 LDHAL6B PITPNC1 SLC6A17 YKT6 TNFRSF25 WDR1 ETV5 MAPT FBXO7 RNF14 STUB1 FHIP2A APIP KLF10 KANK2 KDM4B GPR88 VPS18 ASIP
DCUN1D1 RWDD3 HSD11B1L MTCH2 PUM1 TSHZ2 S100A13 ARHGAP10 DYRK1A ASAP2 MFF CLCC1 NCEH1 GDA PPFIA1 MIR29B1 BICD2 SLC25A32 DDX54 ADAM10 MYBL1 PAK1IP1 APOL4 RSL1D1 OBSCN
CHM EPHA6 ANXA2 PARVA RBM33 WBP4 SYNE2 OR14I1 ASCL1 PUM2 KTN1-AS1 ZMAT3 DHDDS EVC HERPUD1 SOBP TMED8 VPS41 USP32 TGFBRAP1 IGFBP7 MIS18BP1 GNG12 SORT1 DIPK2B
INCENP UBE2H SHANK2 FETUB GTF2F2 ESD SCAP LATS2 SEZ6 GATA6 GM2A BLOC1S6 TCERG1L ZNF24 CAMKK1 FAT2 RCAN1 NPC2 C1orf174 TRAF3IP2 MINDY1 AKR7A2P1 MAPK13 VPS52 INSC
SLAIN1 CEP170B FTMT INO80 ANLN ALX1 LHPP SH3D19 TSPAN3 BTF3L4 LRRC39 MYEOV CD6 IL16 WSB1 AGBL4 LONP2 IGF2R TNFSF4 MYO1E ZNF518B ARMC6 LASP1 UBXN6 CBFA2T2
SNRPA DRC4 LRP8 GLS PTAFR RNF13 MDM4 ECE1 ZBTB16 DENR SNAI1 BAIAP2 EMP1 MTRES1 MIR549A PIMREG TNFRSF13C PERM1 SYNPO2 ZCCHC3 NFKBIA TRIM3 AIMP2 LANCL2 TTC28
CTNNA1 SPATA12 ARHGAP5-AS1 KCNV2 MAN2A2 PCBP1 LRCH3 TMEM171 OPHN1 ADGRB3 GNAS ZC3H18 TNPO2 FGF1 SLC25A51 ZNHIT2 FRY PSMG1 ADGRA3 ARHGEF10L SYPL1 AVPR2 NFE2L3 GPR4 RASGRF2
BLM SNX10 IRX1 TINCR POLA1 SOCS7 GBF1 NLN CTSB THAP5 PPFIBP1 DNAAF8 SLC43A1 SRC FRS2 LINC00304 TUBB4B G6PC3 FTO MEOX1 PHEX RRBP1 DDAH1 NEU1 PPP2R1B
RUBCNL BLVRA AP3M2 SNORA71D LOC400794 TNRC6B SLC27A1 STARD10 ABCD1 TMEM106B DNAH17 ABCF3 AKAP9 UCN2 YAF2 FBXO25 BICC1 FREM2 SNRNP48 SULT1C2 SLC3A2 MBL1P CERK ARHGEF28 GLTP
TAX1BP3 SLC22A23 RPS6KA4 MED11 WDR64 PEPD RASAL1 ADAMTS14 RHBDL3 LOC148709 STAM LINC00520 PTK6 HYOU1 CCDC136 BCL2L13 SORCS1 DENND6A SDR39U1 PKD1L2 DNAJB1 CYB5R3 CD63 MOGAT1 EFNA5
GALNT15 RALGPS1 TAF6L ZBED4 ETV4 DHX38 MCOLN1 ESRRA HSPB1 TEX30 TCFL5 SH3KBP1 RNF38 FYB1 PHLPP1 USP36 NEU3 CDK4 CD2BP2 ZNF589 DDX6 CELSR1 FBXL5 EIF4G1 SPATA13
RLF CLN8 MAMLD1 CAP2 PYY CECR2 MTA3 PANX1 GGA2 NEDD4L EWSAT1 SCAMP4 FABP6 GPR15 PGAM5 ZNFX1 SLC6A9 MIR941-1 NSMAF TECTB UBAP2 ZBTB38 MRAP SCAND3 ZNF197
TACC1 HMGN2 PTPN23 CD59 SLC37A3 ZNF747 SNORA74A TMEM204 MALL PSORS1C3 WBP1L PURB GXYLT2 RAB26 ITSN2 CAMK1G CENPH PRMT2IP DIDO1 MIR24-1 PAK4 WDSUB1 MC3R HCG4B CROCC
EVI5L PODN PRP4K PEX26 ZNF638 ZNF512B CCDC146 MKNK2 EEA1 KIAA2013 CTIF ZBTB35 CCNB1 DERL3 SLC61A1 CCND1 KREMEN2 MMP20 MSANTD3 CRYGC CEP57 CFAP97D1 SRSF6 ARSB EPB41
ZHX3 SEC61A1 XRCC5 KIAA1671 ARID3B NIBAN2 HNRNPD TNFRSF14 SPATA4 NTRK3 ST6GALNAC1 CNTLN ALDH9A1 CST5 DDR2 TRPV3 SLC20A1 RGR GNA12 NUMBL ARHGAP1 HLF CNIH1 EPHA5 LINC02913
PLEKHB2 RRP1 HAPSTR1 LZTS1 THAP3 GMPS SLC28A1 GPR107 NIBAN1 TRAF4 GALK1 MLST8 TRIM41 WFS1 LFNG NDUFAF4 MEIS1 GGCT FBRS SEC23IP NIFK PSRC1 RNASEH1 FAM162A MED26
TNNI3 MPZ TRAK1 PDIA4 EBF1 IRS2 PPP1R3E BACH2 TOMM70 MPZL1 CREBRF IFI16 USP3 SDCBP LGI3 PHACTR3 SNRPC SLC12A7 BCL9L PATJ CD99L2 NUP42 PER1 ADORA2A TFEB
KIF6 ACTN4 HDAC5 IGDCC3 CYP4F22 TPGS1 CIDEC CD320 SCARNA2 CITED2 SRGAP1 DNAI2 LOC100131496 DUSP1 ETV3 CILK1 MIGA2 ZFAT TMCO4 PRPF6 DAGLB AGPAT5 ENTREP2 UCK2 C2CD4C
DAAM1 TBCD LINC00475 METTL21C PLEKHA8 MAN1C1 ATRN MSH5 GSS MGAT2 SHB PRKACB SKI COX7A2 MYH11 HMGCS1 BNIP3 CCS FIBCD1 SOWAHA MID1 MAP1S AKAP13 SLCO5A1 HPGD
PDE6D S100A2 MLPH MALAT1 MTMR12 PRDM16 MICALL1 TES MYO5B ATP6V1C1 SFXN2 COA1 IER5 GRK4 TKT TMEM266 RCN3 GJB1 SUGCT NMNAT1 ACSL6 TMSB4X APOO KBTBD2 C5AR1
CUEDC1 CALD1 TRIP13 TRIM47 CC2D2A RAN TRMT11 ISY1 ATOH8 CD247 SLIT3 DUSP8 ZNF322 MCFD2 CIROZ NUDT3 PTPRM SLC66A1 BLOC1S1 EIF1 ROR1 BUB3 KIF13B LTAP1 OSBP
AAR2 MIDN TEX2 TTYH3 PPP1R3B ADI1 TRPM8 TNFSF9 KCNS3 GNAL ABL2 SLC6A3 NUP85 REG4 STK40 LOC284837 EIF4A3 TUG1 SLC39A1 C12orf76 ASPNAT PCDH7 ASCC2 DGKG PROZ
TPD52L2 UMPS ARHGAP18 PAICS LAPTM5 TOX LRCH1 TREH WWC2 DNMBP LINC01599 MFAP3L CBX8 SPP1 IGF2BP2 SYNM LPGAT1 ANXA9 CEP135 MSL2 DDB2 NDST4 TENT5B BRI3 TANC2
DUSP6 NFASC RASD2 SPINK8 TGFBR3 EIF5A2 KLHL29 ANTXRL MIR614 LINC00852 LRRK1 EGFR ENO2 PRSS16 GRIK3 ERCC6L2 RNF220 RHOBTB3 PGBD2 HNMT H2BC21 SLC5A6 ZNF516 IFI44L PLA2G4C
SIL1 VEGFB SNX22 ZC3H7A ST3GAL6 LOC645752 RNF146 PHLDA3 PRSS41 DLL3 TOE1 POLD2 NOP14 RPS24 SH3YL1 ANKRD37 PDGFRL MORF4L2 MIEF1 LIMCH1 RNF122 DYNC2LI1 KHDRBS3 CDIP1 KAT5
CDV3 KCNQ1 BRWD1 LIG3 DNAH14 RNU4ATAC PPP6R2 ZC3H4 MIR30C2 NT5M ATXN2L HIF1A C11orf71 LMTK3 NOL3 GNAI3 TRAPPC12 DENND4B PPP1R10 PRAG1 GPR176 ZNF843 ERCC1 NAGK STXBP1
TRIM25 SPART PHF3 MDGA1 SNAI2 ATP6V0C APOLD1 ZNF536 CORO2B HS3ST2 PIK3IP1 TUBA1C BNC2 NSUN2 TTLL1 EN1 GATA2 GATAD1 NPM1 NDUFV2 KCNB1 TMEM80 PKD2L1 ZFAND5 NFAM1
PEX5L INSYN1 ARHGEF19 RAB5B CAST MYO9B PPP2R5C CLSTN2 TMEM184B LIPC ACAP2 FAM174B TSPYL2 SNX29P2 ADCK5 TUBA1B NCOA2 JMY MAEA RNF175 TBC1D14 ZC3H12C PDE7A VASP CHGA
IL10 ZNF395 RRAGD SNORA57 TMEM203 CD7 NPTN LIMD1 PPP1R12B NTHL1 ZNF618 RAB33B ARL8B MMS19 USP9X FAM178B BMP7 DOCK10 TRIM2 CHRDL1 MORC3 PKHD1 PRUNE2 ZNRF3 PC
IER2 RASEF HOXA3 FBXW8 CAMK2D SEMA4C MSH6 CHSY3 MAPK1 DHDH EEIG1 SPG11 UCKL1-AS1 STK32A CCR6 MYLK3 EPB41L2 RAB7A LHFPL6 SRSF3 LIG1 COLGALT2 LRRC47 TENT4B ARHGAP4
WNK2 ID1 HOXA13 TPCN2 SHLD1 MEMO1 RHEB EP400 TNS3 ERP29 PRKX SNORD1A WDR90 CFAP43 RRAGB INTS13 MAGI3 ACOX1 ICE2 SLC35B2 ECHDC1 MRPL23 LDLRAD1 RPA3 SIAH2
TOM1L2 IL22RA2 DYNC2I2 FOSL2 VMP1 SLC71A1 TOMM20 HK2 UNC13A TSG101 ADA BANP WWC1 GOLGA3 RMND1 EIPR1 AMPD2 CHRNA4 ARHGDIA ANKRD11 MTDH AP1G1 SNX5 CHST3 VPS53
MAPKAPK5 PNLDC1 CPSF4L GNPDA1 LDAH TRPM3 HMOX1 CAPZA2 WIPF1 NOTCH1 COX7A2L SYNE3 FAM124B PLEKHA2 LDHA ZNF503 GDPD5 PBDC1 PREP MVB12A MTCL1 BCO1 KCNE4 SLC1A2 TMEM44
NTN4 TENT5A CIPC ITPR3 CLEC2D RNF207 MMP15 LAMP3 PLEKHO2 ZSCAN22 AASDH SDK1 SLAMF9 LPIN1 C3P1 PDE12 ZNF326 TMEM230 SGMS1 GRIN2A GPNMB NAMPT ANKRD40 PAXX UNC80
KLRG2 DPY19L4 ZMYND8 ATP1A1-AS1 SNHG20 SLC25A29 CAPS UNC93B1 PROSER2 FSTL4 MTF1 CIB1 HECW1 TSPAN1 PTRH2 AGTPBP1 PNPO NUP210 KANSL1 RNF144A TMC7 DKK3 ZDHHC4 YDJC JPH3
BAHCC1 MACF1 FOXP2 SLC25A17 CCDC9 SMIM15 CDK2AP2 FRMD4B KLF14 CA14 ANP32A ERLIN2 GLB1 GUCY1B2 MEF2D NSG1 MBD3 WEE1 ITPR1 SEC13 SMAD3 BARHL2 MRRF COMMD3 ANKRD10
YIPF5 WDR37 ZNF333 BAALC PIGP GLUL PARN NR4A1 ZNF84 CCNL1 BCAR1 UBR5 UBA52 HOOK2 YPEL2 IFNGR2 LCP2 PIK3R4 LINC01816 TCF7L2 POLR3H SHF SSR1 NAPA LOC153684
WLS MCF2L PROCA1 CERS2 ISOC2 USP24 SLC35E4 ZNF367 ATP8B2 SERTAD2 PCDH1 HTRA1 HOGA1 NMNAT2 DR1 TOM1 AGTRAP FYB2 FAM174C LNX2 DCTN5 LGALS3 CNTN6 IFI44 LZTS2
EEPD1 UBE2D3 SSBP4 LNPK GABRR2 NEMF SERF2 UBL5 ANXA4 ARFGAP2 TRIT1 ELAVL4 PAMR1 IRF9 PTGDS RAD9A DDX10 IFIT3 PIK3R3 CTBP1 FTL CFLAR FAM117B NAA40 SPMIP2
ZNF512 DFFA ANKRD16 STMP1 ZNF532 GTF2B SLC39A6 LINC02902 NRXN2 SRCIN1 LINC02381 RPIA USE1 SFRP5 GSTA3 FN3K TGFBI GPR157 FOS IFT38 HSBP1L1 ANP32B DRC3 UTS2B BCAR3
RBP2 ACD CIAO2A TXNDC11 BMI1 PLXNC1 ATG101 EIF4E2 CAMTA1 TULP3 CSK CAPRIN1 PLEKHF2 CHPT1 RSBN1 CNBD1 ANGPTL6 PPP2R5A HMGA2 ANK2 E2F3 ZNF648 SYT13 SERPINB9 ARPC5L
GPX4 RNF126P1 KCNIP3 GABARAP UNC13C KHDRBS1 CATIP HDAC11 MATN1 GPAT3 CELF5 STRBP AFG3L2 SIGLEC9 LRRFIP2 CEACAM1 FANK1 CAMLG MRPL27 TRIM33 SLC8A2 CHL1 DAPK1 FBXL7 GAA
GADD45B CSTB N4BP1 COA4 UPK3A SLC31A1 ARNT2 PRPF39 NIPSNAP2 CCDC43 MIR1257 RAP1GDS1 GPATCH2L PDIK1L STAG1 COL11A2 CTSF CLPB SEMA3C RAB30 HSPD1 GPHN MC1R EYA2 C22orf31
PFKFB3 NME2 SLC25A16 SPIDR LYRM7 FKBP5 EEIG2 LOC90784 DHX32 MAP2K3 CXCL13 FAM53B MARCHF6 PITPNM2 SAA3P LOC256880 SH3BP4 SLC34A1 TRIM8 SUMF1 ALDH7A1 PI4K2B LRPPRC PPM1H APCDD1L
JAML HDIP1 LRRC8A PIP5K1B SUPT5H DYM TSC1 EPB41L3 CEP43 RAB43 SLC9A8 SLC24A5 ERLIN1 PRKAG2 AGAP1 CLTC TMED10 TMEM150C SCAI PLAU EIF5B DAZAP1 PHLDA1 DPH3 STARD3NL
PES1 PIAS4 FAHD2A CRYM OVOL2 ZDHHC14 SMPDL3A PTCHD4 SDF2L1 COL19A1 RELL1 TMEM170B TYR UBQLN1 HLCS SPEF2 PLSCR1 STIM1 LRATD2 PXYLP1 LDHD CDK20 JDP2 NEK6 ATXN7L1
MYOF EFHD2 TGIF1 SNX18 FBN2 SOCS1 FECH KLHL42 ADK DUS3L MICAL3 COBL CRB2 HERC5 FHL2 MX2 LDLRAD4 PRTG NUP88 ZNF716 REXO1 CMTR2 EIF2S2 C6orf62 LMOD3
IGF1R TFAP4 SLC29A2 PLEKHG4 ITGB8 TUBB TIMMDC1 C1QTNF1 EYS NPHP4 MICAL2 LINC02872 LSG1 ARL6 WWP2 EHMT2 STOM CAPG NUP214 GPR68 SAMD4A ULK4 ATP1A1 BAIAP3 KLF11
VPS13D NTN1 MIRLET7A3 ALG14 OTUD1 MT1X CSNK1D B3GALT6 CAMK4 GART JADE1 XRCC1 MELTF RNF130 LOC100310782 AHCYL1 BAGE SLC38A8 FLOT2 CLIP1 SPIRE1 UBE2J1 AGPAT4-IT1 MAPK8IP3 MCHR1
PINX1 WNT7B PRKCSH CHST10 MITF TMEM127 RBPJL DIPK1C ARL5A RAB3GAP2 MFSD11 LMF2 BCR HDHD5-AS1 UCKL1 USO1 FYN MTSS2 OSTC LCN10 SRSF7 TMEM86A ACSS1 ATG7 ARHGEF9
ADNP ASF1B TRMT61A GCLC CPXM1 COPS7A PDE4D LRFN4 HMOX2 TBC1D23 LAMA3 CDH22 FBLN2 FAM131A FAM163A IFNAR1 ACBD6 PPIA SFT2D2 ODC1 DPYSL2 USP10 SCML4 ADD3 NUP50
PDE3A OLMALINC AFAP1L1 CROCCP3 ITGAM FADS2 FRMD3 AQP1 STAG2 FRMD4A TMEM126B IFI35 EVPL SNHG4 ATP2B4 SLC25A25 KRTAP19-1 NTM HEY2 MDN1 SMNDC1 GNG2 OSTM1 PATL1 MRPS17
H1-9P CTTN ERG TNIK PDCD6IP CLASP1 WASHC5 GPD1L FKBP9 TRH ALG6 TGIF2 PDLIM5 STAU2 CACYBP NDC1 SPNS1 MIR185 NRAS RAB42 MTSS1 LITAF LOC100129034 KRT19 NOG
APRT PUF60 ZNF487 AGO4 AOX1 CDADC1 TRAM2 COMMD8 GOLGA7B CXCL8 FMN2 MIR142 FAM81A TMEM229B RXRA ADRA2C LELP1 PHAF1 POLR1A TRMU CATSPERG ATP7A ALG5 EFCAB6 RPL5
PHACTR1 WDR31 CRTC3 JUN SNORD93 MXI1 MGA GOLGA6A IRF2BP2 PTCH1 DNAJB14 CELSR3 KIAA0232 DHX35 ALKBH2 UMODL1-AS1 SOCS2 UROD SYT17 SUN5 ZBTB21 EIF4EBP3 PIGU QDPR MARCKSL1
SLC39A11 CTBP2 SNORD103B RIT1 TRAF2 SLC7A1 MIAT ZMIZ1 APBA2 GNAO1 DDX51 CASP10 KLHL32 SUPT16H POP5 CRTAC1 AMDHD1 WDFY1 KDM2B PRKD3 YTHDF1 HS1BP3 GKN1 PLA2G1B VPS54
UST NBN HIVEP2 RALGDS USH2A UBN1 CD22 CDH12 MIR604 PDYN DYNLL1 ASB4 SERPINA12 HSP90AA1 MTMR9LP RBX1 SNORA17B PHF20 PLXNA4 JAZF1 CLK3 STRA13 TBC1D20 VDAC2 HEYL
DBI KIAA1549 DMKN SECISBP2L NBEA CLCN7 YWHAH MRPL35 SLC5A9 ABCA15P DIP2C EXTL1 TATDN1 CLSTN1 CEP112 TRDN C1QTNF7 MYRF NAGLU RIN3 HSPA4 BLVRB DEPDC1 ADGRG1 MKS1
DYNC1H1 CCDC32 TYRP1 GALNT10 RPSA NKD2 SNN TLX1NB SHBG CHMP4B GAST PRR7 RIC8B IFI27L2 SLC38A2 CHRNA7 HCK PDP2 NRROS SSH1 ESRP2 NARS1 MSH2 CHAC1 CIC
KLHL22 KANSL1L GLI2 PIERCE1 LOC100268168 KLF15 ARHGEF3 HMGN3 DYNLT4 DCAF12 ANO1 ZBTB24 SPOCD1 UBE2Q2P1 PTP4A1 SYNRG CDKN2B-AS1 NT5DC3 SDHAP3 TBC1D8 TERT VPS13C APEX1 TTLL9 JAKMIP1
FAAP20 HMG20B PMEL ZNF609 CHD7 RGS14 PRCD PGM1 RBM17 ELOVL4 CYFIP1 NACA TMEM131 GPRIN1 C15orf61 PARD6B COA7 RNF39 OR5AU1 CEP131 LOC652276 STOX1 USP48 NDUFA7 RAB27A
WDR25 CPNE9 TUBA8 FBH1 AK2 FSTL3 PPY2P SCD5 MPHOSPH6 CISH KIRREL1 GMNN SLC25A26 IL1RAP LAMP2 WRNIP1 USP31 SH2B3 KIAA0087 SLC16A6 SCAND1 BNIP2 C1orf216 TNFAIP3 TAFA5
MST1P2 ERC1 MIIP KDM6B TMEM163 IFI6 ZNF280B MPPED2 GRK3 REV1 PROK1 LRMDA PIK3CD CSGALNACT1 PSCA ZNF827 SPTBN1 THRB DDX4 C11orf91 GRIN2C MYRIP ACAP3 ACR MBD6
MAX SNX8 ASAH1 UXS1 FAM13A TMC2 PLEKHB1 SCIN MEIS2 KHSRP RPGR CFTR TBX2 TMED6 MOXD1 NUDT13 AZIN2 ZNF787 SLC6A10P GNG5 CBLB ABCC5 PPARA ANKRD54 PARVB
UROS NFX1 PDCD10 COL9A3 PRCP RMND5A GIT2 SEMA6D THAP9 MAP3K12 CABP7 SLC46A2 SYT16 LRBA FTH1 LRRC14B TENT2 UBL4A TRIOBP DNAJA4 POLR2F SKAP2 EPOR ABR GPM6A
KCTD14 USP28 TBC1D1 SPAG6 BAX CRP GRHL3 MMAA SNAR-E DOC2A SLFN5 WDR12 HTT DHX33 PLAAT2 GSDMA DIMT1 CXCR6 AHCYL2 HCCAT5 PYGB SLC47A2 RAB33A NDUFS6 WDR6
S100B CAMKMT HINFP CAV1 ADGRE3 QTMAN CHMP1B CDKN1A GRPEL2 ELAC1 OSBPL9 FGD5 CARD14 C9orf85 HP1BP3 LAMTOR5 SGK1 IMMP2L ELL MSN SLC44A1 COMMD1 SMDT1 BEST1 TMOD1
ILF3 TRUB2 MYT1 WDR18 SNX4 KPNA3 KATNIP GJC3 ERBB3 ACTR5 NIN APH1B MYL10 PHLDB1 CLEC16A SLC45A2 CSE1L PSMB2 GRM8 CSGALNACT2 SET KLF3 ICAM1 LOC728613 EGOT
ASAP1 PI16 GLIS1 CCDC97 HIRA RPE PLD6 IPO11 GUF1 SS18L1 MCCC1 PKNOX1 RIMS3 RAB29 CPVL RBM38 NCKAP5L RFTN2 LINC01588 RAD54L2 MIR1289-2 CCNG1 LMO1 DISC1 GMEB2
SCN5A WSB2 DIP2B TTLL4 COLEC11 HDGF SELENOH CRYBG2 WDR36 EFEMP1 STAT3 POU3F1 NRBP2 DNM2 EBF3 ULK3 OPA1 CCL17 KDM6A RAB3C CFDP1 HADH AHSA2P ZNF341 FAM220A
HPCAL1 LRRC75B RASSF1 PI4KB GOLPH3 CLDN18 PLXDC1 ZNF768 COTL1 ZNF579 LCE2A HKDC1 DACT1 SLC7A2 CELF4 TSEN34 MMP21 CA8 SUV39H1 FIGNL1 SCTR GNB4 EI24 AQP12A HK1
ORAI2 RBPMS VWF UGCG DDX19A IVNS1ABP LZTR1 RCBTB2 TRMT6 WBP2 DDX11 ARHGAP25 RIMKLA CD44 CDKAL1 NFE2L2 MAP2 MYO1D TAF1C TMBIM4 ATXN1 ORC6 SLCO4A1 KCNU1 LRRC1
GAB1 MTMR14 EPHA3 CRYAA NAA50 SPAG9 THRAP3 CHMP4A VAV1 UVRAG KAT6A VWC2L FBXW5 SLC1A3 ACTR3 DOCK3 CCN3 LRRC36 MADD IER5L NAT16 MTUS1 ATP1A4 TNK2 RPL29
UNK AIRIM EXOC4 OSBPL11 PIEZO1 ATM FMOD SUSD2 LMBR1 DYNC1I1 NEMP1 KIRREL3 PVT1 AKR1A1 PLEKHG2 PKD1L1 TFDP2 DRC9 RYBP ARHGEF11 CTSZ NFATC2 TRMT2A VGF ALDH1B1
RNF216 TACC3 TRAK2 FOXN3 LARP4 AGA TRIM32 NPFFR1 FBLN7 ACOT7 COXFA4 C5orf22 SLC11A2 SCARB2 GAS7 DHFR2 ZNF687 CIMIP2C EAPP RAB11FIP4 GRINA SDK2 BICRA ARHGAP8 SLC10A1
THEM4 ASB11 IRX4 NUCLEOLIN MEF2C GLI1 DNER SDE2 C1QTNF3 IL17D HSP90B3P ENDOD1 CNOT1 SLC22A11 APP TMTC2 CBR4 GSX1 DRC10 RNF185 BABAM2 MFSD1 VPS33A MIR320B1 TMEM14C
HAGHL USP13 FGF14 HELT BARHL1 MIR23A FRMD6 MGLL STAT5A DHRS3 FSCN1 DNAH3 USP35 NUDT14 VPS35 UFSP1 FEM1B PRELP SLC26A1 MAL GPCPD1 PGAP2 MAPKAP1 FANCA GZF1
KCNA2 ZNF324 ARHGAP28 ATP11AUN NAB2 RABEP1 PPM1A ZBTB12 CMTM7 SH3TC2 RPL24 DVL3 SLC25A37 SLC6A8 TMBIM1 CFAP97 TOB2 ESF1 CTSC MACC1 ZKSCAN1 NT5C ZFPM2 FASN MLANA
NHLH1 MTFP1 HLA-H MSI2 LOC400927 KLF5 SLED1 CTNNBL1 CCDC57 PEAK1 SZRD1 NRARP AGT ACSF3 ZNF366 CCL25 RAB6B H3C4 ARRB1 GRAP2 ZCCHC10 DCLK1 LSM14B DYSF B3GALT5
RHOT2 PPP1R11 COL23A1 MFGE8 PPFIA3 SUSD6 RCC2 SENP3 SNRPE ATP1B3 DCAF11 AGPAT3 TOMM7 EXOC3-AS1 SURF6 MIEN1 NOTCH2NLA STAT6 BLOC1S4 ST3GAL1 RP9 NRSN2 HOXC13 CCDC167 SLIT1
PSMB4 IFITM4P NFATC4 FRMD5 SGSM1 HEXIM1 ITGB6 CD109 UTP20 CFAP161 ABCA4 ZNF318 PHLDB2 STK10 SIRPA CCDC24 BIK CLCN5 DOHH SNRPF OTOP1 KCNH3 IFNK LINC00029 UNC13D
ABHD6 RNF138 SEH1L BPHL TMEM109 CIT ENTREP3 ZNF629 UBALD2 GPAT4 ENTR1 SCLY NUDT6 ATPSCKMT TSPAN9 MTURN ZFP64 LSM14A ARFGAP1 TANGO2 SLFNL1 NUP93 PHC2 CDHR2 TMEM192
WDR19 APCDD1 PGRMC2 PPARD BIRC7 PANK3 PREX1 CCAR1 IL4I1 RNF2 MINDY3 MECOM CRYL1 BCL2 SNORD94 CC2D1B TXN DGKH RNF115 SORBS2 RAI1 DUSP9 GPR143 MIR298 AHI1
WDR4 CDC42EP3 SQSTM1 GATD3 SCNN1D FJX1 CA12 COMMD9 MIR193B ATRX MAPRE2 SH3BP2 MAP6D1 MARCHF10 LINC00339 CDKN2C RAPGEF6 ASPH MAPKAPK3 SPOCK1 MRTFA WDR35 KLC1 ZBTB40 ALG1
SNORA71A GPR137B SIVA1 BCOR VPS37C TRA2B SERTAD1 ANK3 CHD6 NUBPL TMEM129 MBLAC1 SLCO3A1 TXNIP UBE3D SND1-IT1 LARS2 MUS81 PRKCH DIRC3 CORO1C SLC25A33 PRR5 SERP2 SBK1
NKX2-3 NSUN4 FAT1 CARM1 PAG1 SERPINF1 WDR81 CBLN1 ABTB2 ISM1 SNHG10 SPRED1 RARB SFSWAP ACOX3 TARBP1 NCOR2 LOC283856 KCTD17 GYPC MAZ RELT SEMA6B UAP1L1 GPR3
LINC00111 TRPS1 FLJ41941 MYH9 FMR1 BAGE2 PPP2R3C ACTN2 SCEL SEMA4A SUMO1P1 ANKRD28 DENND2B RNASEK LYSMD4 COL22A1 CNDP1 RASL10B DUSP15 CISD2 CCL16 ZC3H11A TBC1D2 LARP1 IDH1
SLC9B1 TSKU PPRC1 TUSC3 PCCB LSM2 TBX6 WHAMM MIR339 AMDHD2 EFCAB13 SYT5 SS18 GPR84 UPP1 ABCA17P ZNF440 RANBP3 MOGS TRIB2 RIMS1 FBXO11 PDSS2 MTG2 COLEC12
CCN5 PWP1 ANGPT2 GPRC5B ZNF688 POMGNT1 ADAMTS17 STAG3L4 TRIM67 RIPK4 CSMD1 CDS2 MCOLN2 ARID1A ACOX2 TMEM128 RPTOR C19orf44 GREM1 CACNA1D VPS8 PLD5 MEGF10 NPAS2 MARCHF2
DCLK2 ADRM1 ZSCAN4 SLC25A18 SPSB1 RASSF8 PIWIL4 FAH ALS2 INPP4B ELFN1 USP6NL MAST1 MRPS25 LPIN3 MATN4 CS KIF3C SAP30 MYOM2 PAX3 PDE8A MOCS1 PYDC1 PPM1F
MREG PRXL2A SLC13A3 IFRD1 PLB1 THUMPD2 GPR161 FAAP100 ZFYVE26 CAT KLF9 ITGB3 BHLHE40 COMT TOP1 SERBP1 ZC3HAV1 CABLES1 ELMO2 ITGB5 CTNND2 DIP2C-AS1 MOCS2 GNB1 MIR1249
NHSL2 TEF NBPF7P TRAPPC2L FADS3 SLC15A1 MPG STXBP6 ST3GAL4 GPIHBP1 SLC9A1 RMDN2 UBA7 ECSIT CKS2 SHANK3 BMF ZNF76 MTPAP FAHD1 M6PR ADAT3 SC5D RAB35 KCND3
SH2D4A SNHG12 TNP1 E2F1 CDKN2AIP ING5 LEKR1 CARS1 ZNF394 SMCR8 C20orf96 ACTR1B CAPN7 C1orf115 TEKTIP1 TMEM181 CPNE2 GNA13 LYPD6B MBLAC2 SFN CLPS SFI1 ARHGAP15 WASHC4
ZXDC LOC440461 SIK2 FNDC3A SPATS2L PRRC2C CFAP157 PDE9A ATG4B AP5Z1 ZMYND12 CXCL17 CBX3 DENND2D SIX6 SSBP1 PRECSIT GABARAPL2 TMEM219 SDS FIS1 OSBPL10 CLIC4 AXIN1 CALU
HABP2 SLC35F1 PGAM1 RPA1 TPH2 BCL11A KRT85 PPP4R3A ANAPC11 BLOC1S3 MAPK6 ANKRD23 CLEC3B SGCD AKAP19 SLC26A11 TREX2 MINDY2 SSR3 HABP4 SYT8 PPP1CC ANO9 SLC37A1 SEMA5B
ABCA13 TM4SF19 PIGH MIR548K OR10V1 NCOA7 LINC00696 ZDHHC11 ZZZ3 OAS2 ZBTB34 TMEM53 MTUS2 BFSP2 CLDN22 PLK5 ATAD2B PLA2G6 RUBCN LZIC RORB SCUBE1 GAR1 EPHB3 SNIP1
ZBTB4 IFT88 MRPS27 PRSS21 POMT2 POC1B EPS15L1 ECHDC3 KLHL21 FZD6 ACAD9 LAMC1 RPL39L SNX12 TAOK3 ZFP36L1 PLTP AKT3 FAM76A HCG27 IGSF8 JARID2 RASGRF1 PODXL2 NARF
METTL23 KCNQ1OT1 EML6 PARL EIF3B CENPP RGS10 SLC35E1 BTBD8 ADD1 SLC43A3 STARD7 AKAP10 STT3B LAMP1 TMEM186 LTBR MLLT1 FEN1 DOCK2 SCAF4 EPAS1 ERH LOXL1 SNHG15
ORMDL1 NNAT LOC441204 PLXNA2 EPG5 PECR NAGPA ZNF10 OR1F1 ZNF697 UQCRC2 DHRS4 MED9 NUFIP2 RFX5 BBS9 MCRIP2 DNAL4 ST6GALNAC2 TMEM255B GSK3B ANAPC13 AHCY FAM120B GSR
PTGR3 WDR3 DOK6 C1QTNF2 KDM4E TFAP2E AKAP12 ST8SIA1 APBB3 MED25 RRM2 CA4 TIRAP PUDP KYAT3 PSEN2 RAB3IL1 LHFPL2 TEAD4 ZNF774 PLCB4 ERVFRD-1 SERAC1 CCDC33 PRM1
INTS9 ELFN2 CACUL1 LOC730668 PLK1 SHROOM2 SYNPR SLC49A4 LRPAP1 ATXN7 RTN4 POU6F2 SLC7A6OS CFAP251 CD58 ZNF689 IDI2-AS1 LHX2 ALG9 CGN FAM209A HSD17B14 CBX5 GPM6B BCAP29
LAMTOR1 MIR1266 CACNG4 HDAC8 KHK SLX4IP CUX2 NFIA MAFK LRP5 ATIC CHI3L2 OXA1L DHX40 PPP1R27 RNLS QTRT1 FABP3 MIR629 MYO19 LEF1 TSNAX-DISC1 TPRN E2F8 DGCR5
CHD9 FRAT2 SLC60A2 AEBP1 VAPA HIP1 CAPSL UBL4B RETREG2 DHX58 RPS5 RHBDD1 GOLGA1 NT5DC1 RNF43 STARD9 EDNRB PTPN4 ZNF839 PTPRS G3BP1 PFN2 GAPDH MNT LRGUK
ALPK3 DPEP1 ADARB1 SYPL2 PLBD2 TTYH2 LINC00319 BAZ1A HNF4A CENPB MIR548A3 ZBP1 GANAB BCL2L1 KLHL7 ALG8 FSCB DTNB DHCR24 MAP2K5 C12orf42 DSTYK UPF3A UBTD2 ABL1
HEXA-AS1 DPYD ENDOU ROPN1L CADPS2 MTVR2 ALLC GOLGA4 CDC25B CMKLR2 GSPT1 DTYMK DBP CCDC140 SUSD1 FGF12 C1QTNF6 LOC152225 VTCN1 SDHC DUSP3 SLC39A14 XPNPEP1 MYO3B ATOX1
PPP1R18 ARID1B HBEGF ZNF362 BLTP3A LSM10 BTF3 GEMIN7 EGLN2 CABIN1 TBC1D17 AVEN PLEKHF1 BCL7A SLC6A4 SETD6 CYTH1 COL6A6 OSGEPL1
